Organism: Homo sapiens
Source: Gene Ontology annotations
Aspect: biological process
Further genes annotated only to more specific terms: 309
Evidence codes: IBA biological aspect of ancestor; IEA electronic annotation; ISS sequence or structural similarity

Genes annotated directly (4):
- ATP1A2 (ATPase Na+/K+ transporting subunit alpha 2): acts upstream of or within, ISS
- HCRTR2 (hypocretin receptor 2): involved in, IEA
- SCN1B (sodium voltage-gated channel beta subunit 1): involved in, ISS
- WDR1 (WD repeat domain 1): involved in, IBA

GO term: locomotion
Self-propelled movement of a cell or organism from one location to another.
Identifier: GO:0040011
Parent terms: is a biological_process
Child terms with annotated genes: locomotion involved in locomotory behavior (1); directional locomotion (1); swimming (1); taxis (305); multicellular organismal locomotion (1)
